Organism: Mus musculus
Source: miEAA, GO Annotations indirect mature

microRNAs (11):
mmu-miR-1195 mmu-miR-1199-5p mmu-miR-139-5p mmu-miR-3082-5p mmu-miR-3089-5p mmu-miR-363-5p mmu-miR-5135 mmu-miR-665-3p mmu-miR-759 mmu-miR-804 mmu-miR-876-5p

microRNA set: protein targeting to vacuolar membrane (GO:0044395)
